Disease: papilloma
Species: Caenorhabditis elegans
Database: Alliance of Genome Resources disease annotations
Description: A cell type benign neoplam that is composed of epithelial tissue on papillae of vascularized connective tissue.
Identifier: DOID:2615
Synonyms: papillomas; papillomatoses; papillomatosis
Parent terms: is a cell type benign neoplasm; is a squamous cell neoplasm
Child terms with annotated genes: recurrent respiratory papillomatosis (2); focal nonepidermolytic palmoplantar keratoderma (4); skin papilloma (2); inverted papilloma (4)
Evidence codes: IEA electronic annotation

Associated genes (4):
- cki-2 (Cyclin-dependent kinase inhibitor domain-containing protein): marker via orthology, IEA based on CDKN1A (Hsa)
- haf-7 (HAlF transporter (PGP related)): implicated via orthology, IEA based on TAP1 (Hsa)
- haf-8 (HAlF transporter (PGP related)): implicated via orthology, IEA based on TAP1 (Hsa)
- srp-8 (Serpin domain-containing protein): marker via orthology, IEA based on SERPINA3 (Hsa)

Further genes annotated to more specific terms (9):
clec-224, ocr-1, ocr-2, ocr-4, osm-9, ptp-2, ver-1, ver-3, ver-4
